Organism: Homo sapiens
Source: Harmonizome dataset KEA Substrates of Kinases
Set type: kinase
Association: substrate-kinase associations from low-throughput or high-throughput phosphoproteomics data
Measurement: association by data aggregation

Genes (8):
- HSPB1 (heat shock protein family B (small) member 1)
- EEF2K (eukaryotic elongation factor 2 kinase)
- RICTOR (RPTOR independent companion of MTOR complex 2)
- RPS6 (ribosomal protein S6)
- LMNB1 (lamin B1)
- KRT18 (keratin 18)
- MTOR (mechanistic target of rapamycin kinase)
- PDPK1 (3-phosphoinositide dependent protein kinase 1)

Gene list: RPS6KB2
ribosomal protein S6 kinase, 70kDa, polypeptide 2. This gene encodes a member of the RSK (ribosomal S6 kinase) family of serine/threonine kinases. This kinase contains a kinase catalytic domain and phosphorylates the S6 ribosomal protein and eukaryotic translation initiation factor 4B (eIF4B). Phosphorylation of S6 leads to an increase in protein synthesis and cell proliferation. [provided by RefSeq, Jan 2015] (NCBI Entrez Gene Database, 6199)
Link: http://www.ncbi.nlm.nih.gov/gene/6199
